vacuolar transmembrane transport
Arabidopsis thaliana, Gene Ontology annotations

The process in which a solute is transported from one side of the vacuolar membrane to the other.

Identifier: GO:0034486
Synonyms: vacuolar membrane transport
Parent terms: is a transmembrane transport
Child terms with annotated genes: amino acid transmembrane export from vacuole (1); molybdate ion export from vacuole (2); fructose export from vacuole to cytoplasm (2); transmembrane phosphate ion transport from cytosol to vacuole (3)
Aspect: biological process
Evidence codes: IBA biological aspect of ancestor

Genes annotated directly (1):
- AT5G40670 (PQ-loop repeat family protein / transmembrane family protein): involved in, IBA

Further genes annotated to more specific terms (8):
- MOT1 (molybdate transporter 1)
- AT4G22990 (Major Facilitator Superfamily with SPX (SYG1/Pho81/XPR1) domain-containing protein)
- AT4G11810 (Major Facilitator Superfamily with SPX (SYG1/Pho81/XPR1) domain-containing protein)
- SWEET16 (Nodulin MtN3 family protein)
- MOT2 (sulfate transmembrane transporter)
- SWEET17 (Nodulin MtN3 family protein)
- AT1G63010 (Major Facilitator Superfamily with SPX (SYG1/Pho81/XPR1) domain-containing protein)
- AT4G20100 (PQ-loop repeat family protein / transmembrane family protein)
